Mesothelial cells, Heart
Mus musculus, singleCellBase

Papers: Single-Nucleus Sequencing of an Entire Mammalian Heart: Cell Type Composition and Velocity
Tissue: Heart

Markers, PMID 32013057 (35):
- Prkcq (protein kinase C, theta)
- Srgap3 (SLIT-ROBO Rho GTPase activating protein 3)
- Dapk2 (death-associated protein kinase 2)
- Nxn (nucleoredoxin)
- Stox2 (storkhead box 2)
- Efnb2 (ephrin B2)
- Pkhd1 (polycystic kidney and hepatic disease 1)
- Kcnn3 (potassium intermediate/small conductance calcium-activated channel, subfamily N, member 3)
- Slfn3 (schlafen 3)
- Abi3bp (ABI family member 3 binding protein)
- Sema3a (sema domain, immunoglobulin domain (Ig), short basic domain, secreted, (semaphorin) 3A)
- Thsd4 (thrombospondin, type I, domain containing 4)
- Apba2 (amyloid beta precursor protein binding family A member 2)
- Kif26b (kinesin family member 26B)
- Fmnl2 (formin-like 2)
- Sh3gl3 (SH3-domain GRB2-like 3)
- Prkcz (protein kinase C, zeta)
- Tspan18 (tetraspanin 18)
- Prox1 (prospero homeobox 1)
- D5Ertd615e (DNA segment, Chr 5, ERATO Doi 615, expressed)
- Ppfibp1 (PTPRF interacting protein, binding protein 1 (liprin beta 1))
- Flt4 (FMS-like tyrosine kinase 4)
- Klhl4 (kelch-like 4)
- Tc2n (tandem C2 domains, nuclear)
- Cp (ceruloplasmin)
- Sncaip (synuclein, alpha interacting protein (synphilin))
- Prkag2 (protein kinase, AMP-activated, gamma 2 non-catalytic subunit)
- Sema6a (sema domain, transmembrane domain (TM), and cytoplasmic domain, (semaphorin) 6A)
- Galnt18 (polypeptide N-acetylgalactosaminyltransferase 18)
- Lama4 (laminin, alpha 4)
- Ntn1 (netrin 1)
- Ptpn14 (protein tyrosine phosphatase, non-receptor type 14)
- Gpm6a (glycoprotein m6a)
- Zfp521 (zinc finger protein 521)
- Nrp2 (neuropilin 2)
